Disease: autosomal dominant intellectual developmental disorder 76
Species: Drosophila melanogaster
Database: Alliance of Genome Resources disease annotations
Description: An autosomal dominant intellectual developmental disorder that is characterized by developmental delay, mildly to severely impaired intellectual development with speech and language deficits, and autism and that has material basis in heterozygous mutation in the MARK2 gene on chromosome 11q13.
Identifier: DOID:0081468
Synonyms: INTELLECTUAL DEVELOPMENTAL DISORDER, AUTOSOMAL DOMINANT 76; obsolete autosomal dominant intellectual developmental disorder 76
Parent terms: is a autosomal dominant intellectual developmental disorder
Evidence codes: IEA electronic annotation

Associated genes (1):
- par-1 (par-1): implicated via orthology, IEA based on MARK2 (Hsa)
